TNFSF12 (Homo sapiens): relations recorded in curated interaction databases

TNFSF12 interacts with ADCY6 (BioGRID) [PMID 33961781]; AGGF1 (BIND/HPRD) [PMID 14961121]; APP (IntAct) [PMID 32814053]; ARL10 (BioGRID) [PMID 33961781]; BIRC2 (IntAct/BioGRID) [PMID 23524849]; C1QBP (BioGRID) [PMID 33961781]; CCDC71L (BioGRID) [PMID 33961781]; CDK1 (IntAct) [PMID 32814053]; CHCHD2 (BioGRID) [PMID 33961781]; CLCN3 (BioGRID) [PMID 33961781]; DDIT3 (IntAct/BioGRID) [PMID 25416956, 32296183]; DICER1 (IntAct) [PMID 29657270]; DNAJC14 (BioGRID) [PMID 33961781]; FAM3C (BioGRID) [PMID 33961781]; KIF14 (BioGRID) [PMID 33961781]; KLHDC3 (BioGRID) [PMID 33961781]; KPNB1 (BioGRID) [PMID 33961781]; LMNA (BioGRID) [PMID 24623722]; LYN (BioGRID) [PMID 23503679]; NOP9 (BioGRID) [PMID 33961781]; NRDC (BioGRID) [PMID 33961781]; OTUB1 (IntAct/BioGRID) [PMID 23524849]; RBM23 (BioGRID) [PMID 33961781]; RRP1 (BioGRID) [PMID 33961781]; SGTA (IntAct/BioGRID) [PMID 32296183].
TNFSF12 interacts with SLC30A1 (BioGRID) [PMID 33961781]; TNFRSF12A (IntAct/HPRD) [PMID 11728344, 16526941, 19241374, 22081603, 23438059]; TNFRSF25 (HPRD) [PMID 10382740, 11094155]; TNFSF13B (BioGRID) [PMID 23493554]; TRAF2 (IntAct/BioGRID) [PMID 23524849]; TRPM3 (BioGRID) [PMID 33961781]; TTI2 (BioGRID) [PMID 33961781]; VTI1B (BioGRID) [PMID 33961781].